# PLK1 (polo like kinase 1)

Organism: Homo sapiens
Source: PTMsigDB
Category: kinase substrate sites curated by PhosphoSitePlus

Substrates and sites (137):
- AAC50053: S503
- ANAPC1 (anaphase promoting complex subunit 1): T520; S377; S373; S547; S688; T291; S355; T701; T530
- ANAPC4 (anaphase promoting complex subunit 4): S779
- ANAPC7 (anaphase promoting complex subunit 7): S23; S17; S30
- ATXN10 (ataxin 10): T82; S77
- AURKB (aurora kinase B): T236
- AXIN2 (axin 2): S311
- BCL2L1 (BCL2 like 1): S62
- BIRC5 (baculoviral IAP repeat containing 5): S20; T21
- BORA (BORA aurora kinase A activator): S497; T501
- BRCA1 (BRCA1 DNA repair associated): S1164
- BRCA2 (BRCA2 DNA repair associated): S205; S193; S206; T207; T203
- BRF1 (BRF1 general transcription factor IIIB subunit): S450; T270
- BUB1B (BUB1 mitotic checkpoint serine/threonine kinase B): T1008; T792; T680; S676
- CASP8 (caspase 8): S305
- CCNB1 (cyclin B1): S126; S147; S133; S128
- CCNT1 (cyclin T1): S564
- CDC16 (cell division cycle 16): S112
- CDC20 (cell division cycle 20): S170
- CDC23 (cell division cycle 23): T562; T565
- CDC25B (cell division cycle 25B): S465; S375; S397; S353; T127; T265; S513; S291; T404; S50; T167; T58; S209
- CDC25C (cell division cycle 25C): S75; S198
- CDC27 (cell division cycle 27): T209; T430; S435; T205; S434; T446; S426
- CDC6 (cell division cycle 6): T37
- CDCA5 (cell division cycle associated 5): T151; T115
- CENPQ (centromere protein Q): T123; S138; T256; S253; S249; S139; S255; S248; T135
- CENPU (centromere protein U): S77; T78
- CEP192 (centrosomal protein 192): T44
- CEP55 (centrosomal protein 55): S436
- CEP68 (centrosomal protein 68): S332
- CHEK2 (checkpoint kinase 2): T205; T68; S164; S210
- CIP2A (cellular inhibitor of PP2A): S904
- CLASP2 (cytoplasmic linker associated protein 2): S1092; S1053; S1027; S1034
- CLIP1 (CAP-Gly domain containing linker protein 1): S195; S1364; S312
- CLSPN (claspin): S30
- CTNNB1 (catenin beta 1): S718; S60
- DCTN1 (dynactin subunit 1): S179
- DVL2 (dishevelled segment polarity protein 2): T206
- ERCC6L (ERCC excision repair 6 like DNA helicase): T1063
- ESPL1 (extra spindle pole bodies like 1, separase): S1399; T1363
- FADD (Fas associated via death domain): S194
- FBXO5 (F-box protein 5): S149; S145
- FIRRM (FIGNL1 interacting regulator of recombination and mitosis): S744; S43
- FOXM1 (forkhead box M1): S739; S730; S724
- GORASP1 (golgi reassembly stacking protein 1): S189
- GTSE1 (G2 and S-phase expressed 1): S435; S223
- HNRNPU (heterogeneous nuclear ribonucleoprotein U): S59
- HSF1 (heat shock transcription factor 1): S216
- IKBKB (inhibitor of nuclear factor kappa B kinase subunit beta): S740; S750; S733
- IRS1 (insulin receptor substrate 1): S24
- KAT7 (lysine acetyltransferase 7): S57
- KDM1A (lysine demethylase 1A): S126
- KIF2A (kinesin family member 2A): T554
- KIF2B (kinesin family member 2B): T125; S204; S201; S200
- KIF2C (kinesin family member 2C): S715; S632; S633; S621
- KIZ (kizuna centrosomal protein): T379
- KLF4 (KLF transcription factor 4): S234
- KMT2E (lysine methyltransferase 2E (inactive)): S861
- KNL1 (kinetochore scaffold 1): T875
- LRRK1 (leucine rich repeat kinase 1): S1817
- MAD1L1 (mitotic arrest deficient 1 like 1): T680; S22; S29
- MAD2L1BP (MAD2L1 binding protein): S102
- MAP2K1 (mitogen-activated protein kinase kinase 1): S222; S218
- MAP2K2 (mitogen-activated protein kinase kinase 2): S222; S226
- MAP9 (microtubule associated protein 9): S289
- MDC1 (mediator of DNA damage checkpoint 1): S20; T4; T847
- MDM2 (MDM2 proto-oncogene): S260
- MRE11 (MRE11 double strand break repair nuclease): S688; S649
- MTHFR (methylenetetrahydrofolate reductase): T549
- MYC (MYC proto-oncogene, bHLH transcription factor): S62
- NCAPD3 (non-SMC condensin II complex subunit D3): S1419
- NCAPH2 (non-SMC condensin II complex subunit H2): S288
- NEDD1 (NEDD1 gamma-tubulin ring complex targeting factor): S637; S426; T382; S397
- NEK9 (NIMA related kinase 9): T210
- NINL (ninein like): S88; S87; T161; S686
- NOTCH1 (notch receptor 1): S1791; S2439
- NPM1 (nucleophosmin 1): S4
- NUAK1 (NUAK family kinase 1): S480; S476
- NUDC (nuclear distribution C, dynein complex regulator): S326; S274
- OPTN (optineurin): S177
- ORC2 (origin recognition complex subunit 2): S188
- P0DMV8: S633; S631
- PARP10 (poly(ADP-ribose) polymerase family member 10): T601
- PCNT (pericentrin): T1221; T1209; S1235; S1241
- PIN1 (peptidylprolyl cis/trans isomerase, NIMA-interacting 1): S65
- PINX1 (PIN2 (TERF1) interacting telomerase inhibitor 1): S226; S110; S117; T141; T317
- PKMYT1 (protein kinase, membrane associated tyrosine/threonine 1): T495; S426
- PLEKHG6 (pleckstrin homology and RhoGEF domain containing G6): T574
- PLK1 (polo like kinase 1): T210
- PPP1R7 (protein phosphatase 1 regulatory subunit 7): S44; S27; S24; T277; S47
- PPP6R2 (protein phosphatase 6 regulatory subunit 2): T10; S289
- PRC1 (protein regulator of cytokinesis 1): T616; S615
- PRKAA2 (protein kinase AMP-activated catalytic subunit alpha 2): T172
- PRKDC (protein kinase, DNA-activated, catalytic subunit): S3205
- PRKN (parkin RBR E3 ubiquitin protein ligase): S378
- PTEN (phosphatase and tensin homolog): S380; T383; T382
- PTPN1 (protein tyrosine phosphatase non-receptor type 1): S393; S286
- Q17RH5: S794; S1164; S921; T632; S1010
- RACGAP1 (Rac GTPase activating protein 1): S164; T260; S157; S170; S214
- RAD21 (RAD21 cohesin complex component): S175; S454
- RAD51 (RAD51 recombinase): S14
- RAN (RAN, member RAS oncogene family): S135
- RAP1GAP (RAP1 GTPase activating protein): S525
- RBBP8 (RB binding protein 8, endonuclease): T693; S723; T731
- REST (RE1 silencing transcription factor): S1030
- RIOK2 (RIO kinase 2): S548; S335; S380
- RSF1 (remodeling and spacing factor 1): S1359
- RUVBL1 (RuvB like AAA ATPase 1): T239
- SNCA (synuclein alpha): S129
- SNCB (synuclein beta): S118
- SRI (sorcin): T155
- STIL (STIL centriolar assembly protein): S1108; S1116
- STK3 (serine/threonine kinase 3): S15; S18; S316
- STK38 (serine/threonine kinase 38): T407; T7; T183
- SUGT1 (SGT1 assembly cochaperone of MIS12 kinetochore complex): S331
- SUN1 (Sad1 and UNC84 domain containing 1): S138
- SUZ12 (SUZ12 polycomb repressive complex 2 subunit): S539; S546; S541
- SVIL (supervillin): S238
- TERF1 (telomeric repeat binding factor 1): S435
- TEX14 (testis expressed 14, intercellular bridge forming factor): S437
- TNKS (tankyrase): T982; T930; T839; S978; T1128
- TOP2A (DNA topoisomerase II alpha): T1343; S1525; S1337
- TOPORS (TOP1 binding arginine/serine rich protein, E3 ubiquitin ligase): S718
- TP53BP1 (tumor protein p53 binding protein 1): S1618
- TP73 (tumor protein p73): T27
- TPT1 (tumor protein, translationally-controlled 1): S46
- TRIOBP (TRIO and F-actin binding protein): T457
- TSC1 (TSC complex subunit 1): S579; S468
- TTK (TTK protein kinase): T46; T33; T594; S321; S108; T458; T12; S333; S291; T371; T676; T210; S214; S362; S345; T564; S37; S363
- USP16 (ubiquitin specific peptidase 16): S386; S330; S486
- VIM (vimentin): T336; S83; S459; T327; S339; S56
- WDCP (WD repeat and coiled coil containing): S686; S695
- WDR62 (WD repeat domain 62): S897
- WEE1 (WEE1 G2 checkpoint kinase): S53
- YAP1 (Yes1 associated transcriptional regulator): T77
- YY1 (YY1 transcription factor): T39
- ZMYM2 (zinc finger MYM-type containing 2): S303; S309; S305
